# tenascin complex

Organism: Sus scrofa
Source: Gene Ontology annotations
Aspect: cellular component
Evidence codes: IEA electronic annotation

A homotrimeric or homohexameric extracellular matrix complex involved in cell adhesion and cell migration. In mammals, four complexes exist: Tenascin-C, Tenascin-N (also known as Tenascin-W), Tenascin-X and Tenascin-R.

Genes annotated directly (3):
- TNN (tenascin N): part of, IEA
- TNC (tenascin C): part of, IEA
- TNR (tenascin R): part of, IEA

Identifier: GO:0090733
Parent terms: is a protein complex involved in cell-matrix adhesion; is a extracellular protein-containing complex; part of non-collagenous component of interstitial matrix
